Organism: Mus musculus
Source: CellMarker 2.0
Tissue: Artery
Condition: normal

Marker genes (2):
- Cd3e (CD3 antigen, epsilon polypeptide): experiment (PMID 31883835)
- Ly6c2 (lymphocyte antigen 6 family memberC2): experiment (PMID 31883835)

Cell type: T cell, Artery
Cell Ontology: CL:0000084
Papers: Arterial Sca1 + Vascular Stem Cells Generate De Novo Smooth Muscle for Artery Repair and Regeneration. Cell stem cell 2019 (PMID 31883835)
